Transcription factor: ZNF10 (zinc finger protein 10)
Species: Homo sapiens
Database: ChEA3 tissue library, cervix
Content: genes co-expressed with the factor in samples of this tissue

Co-expressed genes (300):
RP4-576H24.2, HMGN1P10, EEF1A1P17, RP11-331G2.6, PDLIM1P4, LURAP1, ARG1, ZNF962P, RPL21P42, FCRL4, CCN6, WBP4, PSME2P2, AOC4P, CPA6, PTMAP8, C2orf15, DHRS9, ELMOD1, NRK, RYBP, FAM9C, SERPINE3, ZFP3, LYL1,
CYP2B6, PCDHGB8P, FRG1, TMEM169, SUSD3, S100Z, TREML4, RPS12P18, ZNF334, RP1-181J22.1, UBE2D1, NMUR1, RP11-209M4.1, ZNF461, RP11-365F18.3, CCDC28A, OR52K3P, RP11-297L17.6, ARL5C, YWHAQP7, EIF3LP1, CD46P1, TPM3P8, RP11-420K14.2, ATP5MC1P3,
RP13-313G19.2, ZNF733P, TTC39DP, RP11-323C15.1, RPS6P21, NANOGP8, BEND7P1, RP11-157D18.2, RPL34P3, RP11-419L20.2, USP12PX, ANP32D, ELOCP22, NANOGP7, RP11-489M13.1, KCNA1, RP11-32P22.1, GCSHP4, TRMT112P3, LRRC18, NDUFB4P3, TMSB4XP2, TDO2, CTD-2062A1.2, AC005189.6,
KARS1P3, RP11-807C20.2, AIM2, SIGLEC12, RP11-680H20.1, RPL23AP19, SLC66A3, PRR29, COQ7, PRSS30P, ATP6V0D2, RPL23AP75, CYCSP40, AC092569.2, HNRNPA3P2, RP4-765C7.2, ZNF709, VN1R1, KRT8P25, OR10V3P, RSAD2, IPO7P1, RP11-496H15.2, BNIP3P37, MDH1B,
EPHX4, LYVE1, ANXA2P2, LGALS4, BSND, CLECL1, CLEC4M, PCDH11X, FUZ, FMO9P, RPL3P8, ZCWPW2, VWC2, CCR3, BATF, VASH2, TTLL2, RP11-299H22.3, CTB-134H23.3, TCERG1L, PRMT8, ZNF724, RP4-701O16.5, GADD45G, CTD-2073O6.1,
KLKP1, INTS6L, POU5F1, ZNF71, RNF180, SCLT1, SLC60A1, AC005300.5, IRAK4, KCNMB2, RPS18P13, RP11-445P17.5, CD8A, FDPSP8, PPCS, KRTAP9-6, FHIT, MROH7-TTC4, MINAR2, R3HDM2P2, LDLRAD1, AC009967.3, USP9Y, MTND5P24, UNC79,
TXLNGY, STAR, DOCK8-AS1, EAPP, BCORP1, THAP5P1, PLCL1, AS3MT, LYPD5, SRGN, RP11-208P4.1, FAM197Y3, TSPAN32, DNAAF11, HMGB1P3, CCT6B, AP000281.1, BHMT2, DDX10P1, PID1, MTFMT, MPIG6B, RPL3P13, RPA4, TDRD6,
PSMD10P2, PCDHGA8, UTY, GBP3, P2RX1, ZSCAN16, B3GNT6, KCNH7, CC2D2A, OSBPL6, RP11-364B6.2, MNDA, GPR18, AC107983.4, CTC-539A10.7, ZNF329, APOBEC3A, HSP90AA2P, C1orf141, RP3-499B10.3, CCL16, TATDN3, RAB36, PPP1R17, ZNF829,
LMBRD1, WI2-1896O14.1, CD209, MAP3K7CL, CSF3R, SCN11A, CASS4, HSPH1, GSTT4, ZNF583, SENP7, CNGA1, SCML4, CCDC175, HSD17B11, ZRSR2, PARP11, H3-3B, ATG4C, VSNL1, CIRSR, PADI2, C4orf33, AC105342.1, RP11-466F5.3,
NXT2, ZNF554, PDCD6IPP2, ZNF790, ST18, NSG1, CNOT4, KLKB1, SERF1A, ZNF567, CTB-167G5.6, FBXO6, RPSA2, RAB21, RUBCNL, PPM1K, FFAR4, MYO1F, CLEC2B, TCN2, PABPC3, AC005752.10, DNAH3, FAM197Y7, RP11-73B8.1,
WDR93, HAAO, RP13-104F24.1, TIPE3, ATRNL1, CCDC163, TPM3P4, NRG1, RP11-440K22.1, C6orf141, ZDHHC8BP, STK17B, TMEM70, CAB39L, ARSK, RP11-153M3.1, CTBS, GNA13, SNX16, KRT26, C1GALT1C1, DMC1, FTH1P10, EXOC6, ZNF677,
ZNF716, RPS18P6, UBE2B, SDCBP, PDCL, CXCR2, RP11-231P20.2, SLC22A11, LACC1, WNT9B, UBBP4, EPSTI1, YPEL5, TEKT2, RP11-612J15.3, MTCP1, CPPED1, MIA, STAT4, AC012454.4, DPH6, ZSWIM7, AL360294.1, NAMPTP1, GZF1
